Transcription factor: GFI1 (growth factor independent 1 transcriptional repressor)
Species: Homo sapiens
Database: ChEA3 tissue library, brain
Content: genes co-expressed with the factor in samples of this tissue

Co-expressed genes (300):
RP11-1H8.1, RP11-428O23.1, DPPA2P4, CELA2B, AC009014.3, RP11-815J4.7, FAM90A24, RP11-252O18.2, RP1-130G2.1, UBA52P7, RP13-122B23.9, PCOTH, RP11-815N9.2, STK33P1, HEPHL1, RP3-405J10.5, TUBB8P7, ALDH7A1P2, CTD-2576D5.2, HMGN1P20, CBLN1, DAZAP2P1, DPY19L1, SPARC, RP11-445N18.3,
RPL35AP19, BMS1P13, RBM47, AC108039.1, RBMS1, RASAL3, CKAP2P1, CTBS, H1-1, RP11-76E16.2, CITED2, TRADD, EEF1GP2, SDC2, RP11-325L12.5, TXNRD3, SPATA32, RP11-221H10.2, NTN5, SSC5D, CH17-8C20.4, AC007325.1, RD3, MS4A4A, APCDD1,
SPSB1, AC104306.1, RPL7P36, SPIN4, LPAR4, RP11-599B13.8, RP11-192N10.2, FAM228A, TPBG, C1QTNF9B, GDF7, BTBD9, TNNT1, RP11-317B17.3, KLF5, RP1-28C20.1, PPM1AP1, EXT1, AVPR1A, AC006355.3, GMPR, ADAMTS15, RPL7P10, SMCO3, RSPO3,
NFE2L3, ALX4, SMIM35, CCER2, KDELR2, AC007279.2, MAN2B1, RP11-195F19.29, OTUD1, RP11-844G16.1, RPL21P43, AXIN2, ECE1, TMEM221, RDH10, FAM114A1, SLFN5, RPL13AP2, SNTB1, RP11-159H10.1, PPIC, RPEL1, SHBG, SHC1P1, FAM90A12,
MS4A6A, PFN1, RPL24P7, RP3-347M6.1, RP11-241F15.9, RP11-244J10.1, MDFIC, F12, UBE2SP2, TRBC1, RP11-58K22.2, CNPY4, RPL37, MED26, IER2, LRATD2, TPT1P6, GMDS, RPL12P44, ARL5A, RP11-92K2.2, RHPN2, TAS2R7, C3orf80, NTNG2,
MTCO1P25, TSPAN3, COL18A1, RPSAP48, ZXDC, RP11-29H23.5, AP000797.2, ELF1, TRBV6-1, TPT1P9, HM13, RNPEP, LAMP1, MYH9, GNAI2P1, OPN3, NEMP2, ZIC4, GNAI2, GAS2L1, RPL7P15, IGLV1-44, AC068137.13, OCA2, IGHV4-4,
IGLC2, CIMAP1B, TUBB4BP7, RPL23AP44, GMPPB, BMS1P9, CIB1, RP11-192C21.1, IGHJ6, SINHCAFP3, IGLV2-11, SLC4A2, NHP2P2, PRR16, LMAN2, SERTAD3, RP11-57C13.5, IGLV1-47, WIPI2, RPL7P33, AC093142.2, TNFRSF1A, IGKV1-16, GCHFR, POM121L1P,
ACTBL2, POTEKP, TM9SF3, CDKN2C, YTHDF3, AC009362.2, MT1P3, EGFL6, AC105052.1, PDIA4, WLS, PPIAP22, AL645728.1, GPX8, CAPN2, IGLC3, NOTUM, RAP1B, TAGLN2, RP11-289K10.1, WDR1, POLD2, RPS7P12, RAB43, MTCO1P31,
RADX, RP11-832N8.1, RPL21P119, FKBP14, NANOS1, RHOA, PINX1, ARSD, RPL31P35, HLA-B, SLC25A1, DHRS12, COL4A6, CYP3A43, MTCO2P30, ITGB1, CENPB, RP11-166O4.4, RP11-490G8.1, PCNPP5, SNX1, KMO, EBI3, RPL23AP41, SLC35A2,
SAPCD1, GJD3, EPHA7, CHPF, CCL22, CCL17, CTSA, IGHM, DNAJB11, TP53I13, P4HB, TSPAN4, MARCHF5, TMED2, CTD-2063L20.1, MKRN2, TRUB1, VPS33B, ZIC1, CLIC4, CDC25A, RPS18, PIEZO1, TRPC4AP, TPT1,
PYURF, RP11-439A17.5, SERPINH1, TXNDC5, ARL2BP, TMEM240, BMS1P11, GOLPH3, FLNB, IFITM3, IGKV1-8, TMX2-CTNND1, CTSZ, DAP, GALNT2, IGHV5-51, ATP6V1C2, MYOF, LOXL1, ST13, TGFB1, SLC38A10, FSTL1, FGF23, GRN,
RP11-136G2.1, IGLV2-8, RP11-467N20.7, ABHD4, CHPF2, RP11-249C24.12, HDLBP, RPH3AL, LRP10, KCNN4, TMEM242, AC079305.5, DLK2, CALR, IGHA1, CKAP4, SAR1AP1, RHBDF1P1, NIBAN2, FLNA, PGRMC1, LAMB1, EML3, EMD, MAGED1
